# left

Organism: Homo sapiens
Source: Harmonizome dataset GeneRIF Biological Term Annotations
Set type: biological term
Association: gene-biological term associations from literature-supported statements describing functions of genes
Measurement: association by literature curation

Left is a geometric modifier describing something which is to the left of the median of an organism or organism part, for example left arm. (Experimental Factor Ontology, EFO_0001658)

Genes (275):
IL10, MYBPC3, IL6, TLR4, DCDC2, FMR1, ERCC1, LGI1, MAP2K2, PLA2G7, NPY2R, IGF1, ABCC1, PTH, JAM3, ACSM3, FOXC2, APOE, AMPD1, COMT, POMT1, AR, CKM, CMA1, PON1,
CYP3A5, CXCL12, HSPD1, SLC16A2, ADAMTS13, NPR2, LOX, CYP2E1, PRKG1, NPPA, NOTCH1, MIR147B, MMP3, SERPIND1, TPM1, IL18, NR3C1, UCN2, GATA4, MT-TQ, ATP6AP2, CAV3, PROM1, SELP, FGF2,
TNF, FN1, MAOA, BRCA2, TAFAZZIN, PGF, KCNH2, CYP2J2, NDUFV1, DTNBP1, MTHFR, MDK, PRODH, GHSR, HSD17B10, AGTR1, HSPB1, RENBP, TNFRSF11B, ATP5PF, NRG1, ESR1, HTR1A, IGF1R, NKX2-5,
HAND1, ADRB2, TFAM, CDH2, IL17A, TNNI3, SPP1, UCN, MIR22, MT-ND1, GJA1, AGT, POMT2, PF4V1, COL3A1, VAV3, VEGFA, PITX2, MME, ADIPOQ, AVP, TNC, IZUMO1, MGP, BMP4,
CCL2, SNAP25, FOXP2, THPO, GBX2, MIR21, TIMP4, SEPTIN9, ATP2A2, KIAA0319, SHH, PPARG, CRP, TNNT2, ITGA7, NFKB1, NRGN, VWF, BSG, MYH7B, SLC6A4, APLNR, GREM1, TP53, SLC22A3,
CYP11B2, PON2, TNFRSF1B, PPP3R1, FABP4, S100B, HMGB1, FLT1, ITGB1, MMP2, SCN5A, CST3, LEPR, MTNR1B, LDB3, SLC6A3, CHGA, IFNG, DISC1, SLC29A3, TH, ADD1, CD34, HGF, JARID2,
MIB1, DRD3, KCNJ11, DRD2, MIR150, RYR1, INHBA, KRAS, FXYD1, TNFRSF10B, GH1, MCM5, TGFB1, ADRA2B, F5, CYP11A1, COL1A1, BMPR1B, FKBP5, PRKDC, ADCY6, DSG2, ERBB4, GAD1, DMD,
FABP3, CTF1, BDNF, IL6R, KCNQ1, OLR1, AGTR2, AOC3, ADM, ADRA2C, CMYA5, CYBA, CCR5, PRKAG2, IL21, ADD3, SLC26A3, ERBB2, DNAAF4, ESR2, CKMT1B, FAS, SCG2, ITGAM, MT-TM,
NR3C2, ADRB1, ENPP1, GAP43, IL1B, MIR146A, LIG4, ACVR1, MMP9, PLTP, ACE, TIMP1, GNAQ, RELN, FLNA, GDF15, GRIN1, NOS3, CACNA1C, DES, IL33R, ACE2, DRD4, GAST, LDLR,
NPPC, APLN, MGMT, EDN1, OXTR, KISS1, PPARA, ZNF804A, PLN, CNTLN, ATF3, DSP, DDAH2, GRK2, TNNT1, ALDH2, VDR, LCN2, GHRL, LMO4, DPP4, NMB, PRL, PEPD, FGF23,
REN, CTNNB1, ACTC1, PPARGC1A, BIRC5, HTR1B, B2M, JAG1, TLR6, NODAL, NCAM1, TNFRSF1A, SLC25A46, HLA-DRB1, MPO, LMNA, GNB3, DRD1, MYH7, FASN, ACAT1, PRDM16, IL4, NPPB, LGALS3
